nuclear exosome (RNase complex)
Xenopus laevis, Gene Ontology annotations

A ribonuclease complex that has 3-prime to 5-prime processive and distributive hydrolytic exoribonuclease activity and endoribonuclease activity, producing 5-prime-phosphomonoesters. Participates in a multitude of cellular RNA processing and degradation events preventing nuclear export and/or translation of aberrant RNAs. Restricted to processing linear and circular single-stranded RNAs (ssRNA) only. RNAs with complex secondary structures may have to be unwound or pre-processed by co-factors prior to entering the complex, esp if the 3-prime end is structured.

Identifier: GO:0000176
Synonyms: eukaryotic exosome multienzyme ribonuclease complex; nuclear exosome (ribonuclease complex); nuclear exosome multienzyme ribonuclease complex
Parent terms: is a exosome (RNase complex); is a nuclear protein-containing complex; part of nuclear lumen
Aspect: cellular component
Evidence codes: IEA electronic annotation

Genes annotated directly (2):
- exosc10.L (exosome component 10 L homeolog): part of, IEA
- dis3.L (DIS3 homolog, exosome endoribonuclease and 3'-5' exoribonuclease L homeolog): part of, IEA
